# Inactivation of Cdc42 and Rac

Organism: Homo sapiens
Source: Harmonizome dataset Reactome Pathways 2014
Set type: pathway

Genes (9):
- ARHGAP39 (Rho GTPase activating protein 39)
- CDC42 (cell division cycle 42)
- GPC1 (glypican 1)
- RAC1 (Rac family small GTPase 1)
- ROBO1 (roundabout guidance receptor 1)
- SLIT2 (slit guidance ligand 2)
- SRGAP1 (SLIT-ROBO Rho GTPase activating protein 1)
- SRGAP2 (SLIT-ROBO Rho GTPase activating protein 2)
- SRGAP3 (SLIT-ROBO Rho GTPase activating protein 3)

Link: http://www.reactome.org/PathwayBrowser/#/R-HSA-428543
